MP_ABNORMAL_T_FOLLICULAR_HELPER_CELL_MORPHOLOGY
Mus musculus, MSigDB 2026.2.Mm, Mammalian Phenotype Ontology

any structural anomaly of a CD4-positive, CXCR5-positive, CCR7-negative alpha-beta T cell located in follicles of secondary lymph nodes that expresses high levels of BCL-6, ICOS and PD1 and stimulate follicular B cells to undergo class-switching and antibody production

Exact source: MP:0010184

Members (13):
Batf, Pnp, Tnip1, Rc3h1, Pik3cd, Id3, Tlr7, Tnfsf15, Scarf1, Tox2, Bcl6, Itfg2, Rinl
